Organism: Homo sapiens
Source: Gene Ontology annotations
Aspect: biological process
Evidence codes: IEA electronic annotation; IMP mutant phenotype; ISS sequence or structural similarity

Genes annotated directly (4):
- AUP1 (AUP1 lipid droplet regulating VLDL assembly factor): involved in, IMP PMID:29902443
- PDZD8 (PDZ domain containing 8): involved in, IEA
- RAB7A (RAB7A, member RAS oncogene family): involved in, ISS
- SPART (spartin): involved in, IMP PMID:37443287; IMP PMID:38190532; IEA

GO term: lipophagy
The selective degradation of lipid droplets by macroautophagy.
Identifier: GO:0061724
Parent terms: is a macroautophagy
